Organism: Homo sapiens
Source: Human Phenotype Ontology gene annotations
Further genes annotated only to more specific terms: 1727

Genes with this phenotype in their diseases (358):
- CPLANE1: Isolated Joubert syndrome (ORPHA:475, occasional)
- DNAH9: Primary ciliary dyskinesia (ORPHA:244, occasional)
- ENPP1 (ectonucleotide pyrophosphatase/phosphodiesterase 1): Pseudoxanthoma elasticum (ORPHA:758, very frequent)
- GPC3: Simpson-Golabi-Behmel syndrome (ORPHA:373, frequent)
- UBE4B: 1p36 deletion syndrome (ORPHA:1606, frequent)
- FBN1: Weill-Marchesani syndrome (ORPHA:3449, frequent)
- FEZF1: Kallmann syndrome (ORPHA:478, occasional)
- DNAJB13: Primary ciliary dyskinesia (ORPHA:244, occasional)
- TMEM67: Isolated Joubert syndrome (ORPHA:475, occasional); Meckel syndrome (ORPHA:564, occasional)
- RPGRIP1L: Joubert syndrome with renal defect (ORPHA:220497, occasional); Meckel syndrome (ORPHA:564, occasional)
- HSPG2: 1p36 deletion syndrome (ORPHA:1606, frequent)
- DNAAF11: Primary ciliary dyskinesia (ORPHA:244, occasional)
- MEOX1: Isolated Klippel-Feil syndrome (ORPHA:2345, occasional)
- TBC1D24: DOORS syndrome (ORPHA:79500, occasional)
- TBX5: Holt-Oram syndrome (ORPHA:392, very frequent)
- IFT74: Isolated Joubert syndrome (ORPHA:475, occasional)
- BUB1: Mosaic variegated aneuploidy syndrome (ORPHA:1052, occasional)
- CBL: Noonan syndrome (ORPHA:648, very frequent)
- RAI1: Smith-Magenis syndrome (ORPHA:819, frequent); 17p11.2 microduplication syndrome (ORPHA:1713, frequent); Smith-Magenis syndrome (OMIM:182290, frequent)
- PIBF1: Isolated Joubert syndrome (ORPHA:475, occasional)
- MKS1: Joubert syndrome with ocular anomaly (ORPHA:220493, occasional); Isolated Joubert syndrome (ORPHA:475, occasional); Meckel syndrome (ORPHA:564, occasional)
- RET: Renal agenesis, bilateral (ORPHA:1848, frequent)
- NSD2: Wolf-Hirschhorn syndrome (ORPHA:280, frequent); Wolf-Hirschhorn syndrome (OMIM:194190, frequent)
- NME5: Primary ciliary dyskinesia (ORPHA:244, occasional)
- NIPBL: Cornelia de Lange syndrome (ORPHA:199, occasional)
- SOS2: Noonan syndrome (ORPHA:648, very frequent)
- DNAAF19 (dynein axonemal assembly factor 19): Primary ciliary dyskinesia (ORPHA:244, occasional)
- TSHZ3: 19q13.11 microdeletion syndrome (ORPHA:217346, occasional)
- SOX9: Campomelic dysplasia (ORPHA:140, occasional); 46,XY partial gonadal dysgenesis (ORPHA:251510, very rare)
- SIX3 (SIX homeobox 3): Microform holoprosencephaly (ORPHA:280200, occasional)
- ZFPM2: Congenital diaphragmatic hernia (ORPHA:2140, frequent); 46,XY partial gonadal dysgenesis (ORPHA:251510, very rare)
- CHD6: Hallermann-Streiff syndrome (ORPHA:2108, occasional)
- WHCR: Wolf-Hirschhorn syndrome (OMIM:194190, frequent)
- EVC2: Ellis-Van Creveld syndrome (ORPHA:289, very frequent)
- MCIDAS: Primary ciliary dyskinesia (ORPHA:244, occasional)
- TTC12: Primary ciliary dyskinesia (ORPHA:244, occasional)
- RPS6KA3: Symptomatic form of Coffin-Lowry syndrome in female carriers (ORPHA:276630, occasional)
- DNAI2: Primary ciliary dyskinesia (ORPHA:244, occasional)
- FANCB: VACTERL with hydrocephalus (ORPHA:3412, frequent)
- GLI1: Ellis-Van Creveld syndrome (ORPHA:289, very frequent)
- RNF135: Overgrowth-macrocephaly-facial dysmorphism syndrome (ORPHA:137634, occasional)
- SPAG1: Primary ciliary dyskinesia (ORPHA:244, occasional)
- ZMYND10: Primary ciliary dyskinesia (ORPHA:244, occasional)
- RIT1: Noonan syndrome (ORPHA:648, very frequent)
- ADAMTS10: Weill-Marchesani syndrome (ORPHA:3449, frequent)
- TBX6: Autosomal recessive spondylocostal dysostosis (ORPHA:2311, occasional); Autosomal dominant spondylocostal dysostosis (ORPHA:1797, occasional)
- PDE6D: Isolated Joubert syndrome (ORPHA:475, occasional)
- TGIF1: Microform holoprosencephaly (ORPHA:280200, occasional)
- MAP2K2: Cardiofaciocutaneous syndrome (ORPHA:1340, very frequent)
- SOX3: Septo-optic dysplasia spectrum (ORPHA:3157, occasional)
- PROKR2: Kallmann syndrome (ORPHA:478, occasional); Septo-optic dysplasia spectrum (ORPHA:3157, occasional)
- CREBBP (CREB binding lysine acetyltransferase): Rubinstein-Taybi syndrome due to CREBBP mutations (ORPHA:353277, frequent)
- TMEM237: Joubert syndrome with renal defect (ORPHA:220497, occasional); Isolated Joubert syndrome (ORPHA:475, occasional); Joubert syndrome with oculorenal defect (ORPHA:2318, occasional); 1 more
- LMOD1: Megacystis-microcolon-intestinal hypoperistalsis syndrome (ORPHA:2241, occasional)
- CTBP1: Wolf-Hirschhorn syndrome (ORPHA:280, frequent); Wolf-Hirschhorn syndrome (OMIM:194190, frequent)
- MRAS: Noonan syndrome (ORPHA:648, very frequent)
- GFRA1 (GDNF family receptor alpha 1): Renal agenesis, bilateral (ORPHA:1848, frequent)
- KIAA0586 (KIAA0586): Isolated Joubert syndrome (ORPHA:475, occasional)
- DNAAF3 (dynein axonemal assembly factor 3): Primary ciliary dyskinesia (ORPHA:244, occasional)
- CDON: Microform holoprosencephaly (ORPHA:280200, occasional)
- DNAAF5: Primary ciliary dyskinesia (ORPHA:244, occasional)
- CASZ1: 1p36 deletion syndrome (ORPHA:1606, frequent)
- DNAH11: Primary ciliary dyskinesia (ORPHA:244, occasional)
- SRY: 46,XY partial gonadal dysgenesis (ORPHA:251510, very rare); 45,X/46,XY mixed gonadal dysgenesis (ORPHA:1772, occasional)
- HES7: Autosomal recessive spondylocostal dysostosis (ORPHA:2311, occasional)
- KCNH1: Zimmermann-Laband syndrome (ORPHA:3473, occasional)
- CHN1: Duane retraction syndrome (ORPHA:233, occasional)
- KIF7: acrocallosal syndrome (OMIM:200990, 5/22); Hydrolethalus (ORPHA:2189, frequent)
- RAD21: Cornelia de Lange syndrome (ORPHA:199, occasional); Trichorhinophalangeal syndrome type 2 (ORPHA:502, occasional)
- CBY1: Isolated Joubert syndrome (ORPHA:475, occasional)
- INPP5E: Joubert syndrome with ocular anomaly (ORPHA:220493, occasional); Isolated Joubert syndrome (ORPHA:475, occasional)
- TOGARAM1 (TOG array regulator of axonemal microtubules 1): Isolated Joubert syndrome (ORPHA:475, occasional)
- B9D1: Isolated Joubert syndrome (ORPHA:475, occasional); Meckel syndrome (ORPHA:564, occasional)
- MAP2K1: Cardiofaciocutaneous syndrome (ORPHA:1340, very frequent)
- ADAMTS17: Weill-Marchesani syndrome (ORPHA:3449, frequent)
- GDF3: Isolated Klippel-Feil syndrome (ORPHA:2345, occasional)
- PRKACB (protein kinase cAMP-activated catalytic subunit beta): Ellis-Van Creveld syndrome (ORPHA:289, very frequent)
- DNAH7: Primary ciliary dyskinesia (ORPHA:244, occasional)
- LZTR1: Noonan syndrome (ORPHA:648, very frequent)
- FANCA: Fanconi anemia complementation group A (OMIM:227650)
- KATNIP: Isolated Joubert syndrome (ORPHA:475, occasional)
- SHH: Microform holoprosencephaly (ORPHA:280200, occasional)
- LETM1 (leucine zipper and EF-hand containing transmembrane protein 1): Wolf-Hirschhorn syndrome (ORPHA:280, frequent); Wolf-Hirschhorn syndrome (OMIM:194190, frequent)
- NOTCH2: Hajdu-Cheney syndrome (ORPHA:955, occasional)
- TMEM107 (transmembrane protein 107): Meckel syndrome (ORPHA:564, occasional)
- POLR1D: Treacher-Collins syndrome (ORPHA:861, occasional)
- RREB1 (ras responsive element binding protein 1): 22q11.2 deletion syndrome (ORPHA:567, very frequent)
- NDNF: Kallmann syndrome (ORPHA:478, occasional)
- DRC1: Primary ciliary dyskinesia (ORPHA:244, occasional)
- NSD1: Weaver syndrome (ORPHA:3447, occasional)
- GDF6: Klippel-Feil syndrome 1, autosomal dominant (OMIM:118100, 21/505); Isolated Klippel-Feil syndrome (ORPHA:2345, occasional)
- FANCI: Fanconi anemia complementation group I (OMIM:609053, occasional)
- SP7: osteogenesis imperfecta type 12 (OMIM:613849, occasional)
- SOS1: Noonan syndrome (ORPHA:648, very frequent)
- GRIP1: Fraser syndrome (ORPHA:2052, occasional)
- KDSR: Erythrokeratodermia variabilis (ORPHA:317, occasional)
- SRD5A3: SRD5A3-CDG (ORPHA:324737, occasional)
- EMG1 (EMG1 N1-specific pseudouridine methyltransferase): Bowen-Conradi syndrome (ORPHA:1270, occasional)
- NAA10: Microphthalmia, Lenz type (ORPHA:568, occasional)
- DUSP6 (dual specificity phosphatase 6): Kallmann syndrome (ORPHA:478, occasional)
- DLX5: split hand-foot malformation 1 (OMIM:183600, 13%)
- TGDS: Pierre-Robin sequence-Manzke dysostosis-clinodactyly of the index finger syndrome (ORPHA:1388, frequent)
- ARVCF (ARVCF delta catenin family member): 22q11.2 deletion syndrome (ORPHA:567, very frequent)
- COMT: 22q11.2 deletion syndrome (ORPHA:567, very frequent)
- RSPH1: Primary ciliary dyskinesia (ORPHA:244, occasional)
- DYNC2LI1: Ellis-Van Creveld syndrome (ORPHA:289, very frequent)
- ALG3: ALG3-CDG (ORPHA:79321, frequent)
- CEP120 (centrosomal protein 120): Joubert syndrome with ocular anomaly (ORPHA:220493, occasional); Isolated Joubert syndrome (ORPHA:475, occasional)
- PRKCZ (protein kinase C zeta): 1p36 deletion syndrome (ORPHA:1606, frequent)
- TMEM138: Joubert syndrome with oculorenal defect (ORPHA:2318, occasional)
- WNT7B: Matthew-Wood syndrome (ORPHA:2470, frequent)
- CSPP1: Isolated Joubert syndrome (ORPHA:475, occasional); Meckel syndrome (ORPHA:564, occasional)
- EMX2: Kallmann syndrome (ORPHA:478, occasional)
- FLNA: X-linked Ehlers-Danlos syndrome (ORPHA:75497, very frequent)
- DHCR7: Smith-Lemli-Opitz syndrome (ORPHA:818, frequent)
- GJB3: Erythrokeratodermia variabilis (ORPHA:317, occasional)
- TMEM231: Joubert syndrome with oculorenal defect (ORPHA:2318, occasional); Meckel syndrome (ORPHA:564, occasional)
- UFD1: 22q11.2 deletion syndrome (ORPHA:567, very frequent)
- CTNND2 (catenin delta 2): Monosomy 5p syndrome (ORPHA:281, occasional)
- NR5A1: 46,XY partial gonadal dysgenesis (ORPHA:251510, very rare)
- ODAD2: Primary ciliary dyskinesia (ORPHA:244, occasional)
- NELFA: Wolf-Hirschhorn syndrome (ORPHA:280, frequent)
- PIK3CA: Megalencephaly-capillary malformation-polymicrogyria syndrome (ORPHA:60040, occasional); CLOVES syndrome (OMIM:612918)
- WNT4 (Wnt family member 4): SERKAL syndrome (ORPHA:139466, frequent)
- NODAL: Microform holoprosencephaly (ORPHA:280200, occasional)
- DYNC2I2: Short rib-polydactyly syndrome, Verma-Naumoff type (ORPHA:93271, frequent)
- SPRED2: Noonan syndrome (ORPHA:648, very frequent)
- HDAC8: Cornelia de Lange syndrome (ORPHA:199, occasional)
- FBN2: Congenital contractural arachnodactyly (ORPHA:115, occasional)
- TACR3: Kallmann syndrome (ORPHA:478, occasional)
- UBR1: Johanson-Blizzard syndrome (ORPHA:2315, occasional)
- SUFU (SUFU negative regulator of hedgehog signaling): Microform holoprosencephaly (ORPHA:280200, occasional); Isolated Joubert syndrome (ORPHA:475, occasional)
- SMO: congenital hypothalamic hamartoma syndrome (OMIM:241800)
- IGF2: Isolated hemihyperplasia (ORPHA:2128, occasional)
- SEC24C: 22q11.2 deletion syndrome (ORPHA:567, very frequent)
- GPC6: Autosomal recessive omodysplasia (ORPHA:93329, occasional)
- B9D2: Isolated Joubert syndrome (ORPHA:475, occasional); Meckel syndrome (ORPHA:564, occasional)
- TCTN3: Isolated Joubert syndrome (ORPHA:475, occasional); Meckel syndrome (ORPHA:564, occasional); Orofaciodigital syndrome type 4 (ORPHA:2753, occasional)
- SF3B4 (splicing factor 3b subunit 4): Nager syndrome (ORPHA:245, occasional); Acrofacial dysostosis, Rodríguez type (ORPHA:1788, frequent)
- TXNDC15: Meckel syndrome (ORPHA:564, occasional)
- TMEM218: Isolated Joubert syndrome (ORPHA:475, occasional)
- NPHP1 (nephrocystin 1): Joubert syndrome with renal defect (ORPHA:220497, occasional)
- CCDC39 (coiled-coil domain 39 molecular ruler complex subunit): Primary ciliary dyskinesia (ORPHA:244, occasional)
- MAP3K1: 46,XY partial gonadal dysgenesis (ORPHA:251510, very rare)
- CHD7: CHARGE syndrome (ORPHA:138, frequent); Kallmann syndrome (ORPHA:478, occasional)
- PRDM16: 1p36 deletion syndrome (ORPHA:1606, frequent)
- UBE3A: 15q11q13 microduplication syndrome (ORPHA:238446, occasional)
- ARNT2: Septo-optic dysplasia spectrum (ORPHA:3157, occasional)
- EP300: Rubinstein-Taybi syndrome due to EP300 haploinsufficiency (ORPHA:353284, frequent)
- DHODH (dihydroorotate dehydrogenase (quinone)): Postaxial acrofacial dysostosis (ORPHA:246, frequent)
- RRAS2: Noonan syndrome (ORPHA:648, very frequent)
- RASA2: Noonan syndrome (ORPHA:648, very frequent)
- SUZ12: Weaver syndrome (ORPHA:3447, occasional)
- RSPH9: Primary ciliary dyskinesia (ORPHA:244, occasional)
- GAS2L2: Primary ciliary dyskinesia (ORPHA:244, occasional)
- ARL3: Isolated Joubert syndrome (ORPHA:475, occasional)
- PIGG (phosphatidylinositol glycan anchor biosynthesis class G (EMM blood group)): Wolf-Hirschhorn syndrome (ORPHA:280, frequent)
- TCTN1: Isolated Joubert syndrome (ORPHA:475, occasional); Meckel syndrome (ORPHA:564, occasional)
- NRAS: Noonan syndrome (ORPHA:648, very frequent)
- ODAD3: Primary ciliary dyskinesia (ORPHA:244, occasional)
- BUB1B: Mosaic variegated aneuploidy syndrome (ORPHA:1052, occasional)
- PUF60: Intellectual disability-cardiac anomalies-short stature-joint laxity syndrome (ORPHA:508498, frequent)
- H19 (H19 imprinted maternally expressed transcript): Isolated hemihyperplasia (ORPHA:2128, occasional)
- RSPH4A: Primary ciliary dyskinesia (ORPHA:244, occasional)
- CCNO: Primary ciliary dyskinesia (ORPHA:244, occasional)
- TCOF1: Treacher-Collins syndrome (ORPHA:861, occasional)
- MYH11: Megacystis-microcolon-intestinal hypoperistalsis syndrome (ORPHA:2241, occasional)
- DLL1: Microform holoprosencephaly (ORPHA:280200, occasional)
- DNAAF6: Primary ciliary dyskinesia (ORPHA:244, occasional)
- CD96: C syndrome (ORPHA:1308, frequent)
- GP1BB: 22q11.2 deletion syndrome (ORPHA:567, very frequent)
- TRIP11: Achondrogenesis type 1A (ORPHA:93299, occasional)
- GJB4: Erythrokeratodermia variabilis (ORPHA:317, occasional)
- TRPS1: Trichorhinophalangeal syndrome type 2 (ORPHA:502, occasional)
- EZH2: Weaver syndrome (ORPHA:3447, occasional)
- GABRD: 1p36 deletion syndrome (ORPHA:1606, frequent)
- CC2D2A: Joubert syndrome with oculorenal defect (ORPHA:2318, occasional); Meckel syndrome (ORPHA:564, occasional)
- MT-TK: Mitochondrial DNA-related cardiomyopathy and hearing loss (ORPHA:1349, frequent)
- SPEN: 1p36 deletion syndrome (ORPHA:1606, frequent)
- SALL4: Duane retraction syndrome (ORPHA:233, occasional)
- ARL13B: Isolated Joubert syndrome (ORPHA:475, occasional)
- CFAP74 (cilia and flagella associated protein 74): Primary ciliary dyskinesia (ORPHA:244, occasional)
- DNAAF2: Primary ciliary dyskinesia (ORPHA:244, occasional)
- WWOX: 46,XY partial gonadal dysgenesis (ORPHA:251510, very rare)
- SEMA3A: Kallmann syndrome (ORPHA:478, occasional)
- LONP1: Congenital diaphragmatic hernia (ORPHA:2140, frequent)
- NME8: Primary ciliary dyskinesia (ORPHA:244, occasional)
- FGD1: Aarskog-Scott syndrome (ORPHA:915, occasional)
- WDR35: Short rib-polydactyly syndrome, Verma-Naumoff type (ORPHA:93271, frequent)
- ABCC6: Pseudoxanthoma elasticum (ORPHA:758, very frequent)
- NR0B1 (nuclear receptor subfamily 0 group B member 1): 46,XY partial gonadal dysgenesis (ORPHA:251510, very rare)
- MKKS: McKusick-Kaufman syndrome (OMIM:236700)
- STRADA: Polyhydramnios-megalencephaly-symptomatic epilepsy syndrome (ORPHA:500533, occasional)
- CLXN: Primary ciliary dyskinesia (ORPHA:244, occasional)
- SLC26A2 (solute carrier family 26 member 2): Achondrogenesis type 1B (ORPHA:93298, occasional)
- ODAD4: Primary ciliary dyskinesia (ORPHA:244, occasional)
- DYNC2I1: Short rib-polydactyly syndrome, Verma-Naumoff type (ORPHA:93271, frequent)
- FREM2: Fraser syndrome (ORPHA:2052, occasional)
- ITGA8: Renal agenesis, bilateral (ORPHA:1848, frequent)
- MAF: Aymé-Gripp syndrome (ORPHA:1272, occasional)
- KCNAB2: 1p36 deletion syndrome (ORPHA:1606, frequent)
- HYDIN: Primary ciliary dyskinesia (ORPHA:244, occasional)
- CHRNA7: 15q13.3 microdeletion syndrome (ORPHA:199318, occasional); chromosome 15q13.3 microdeletion syndrome (OMIM:612001, 3/19)
- STK36: Primary ciliary dyskinesia (ORPHA:244, occasional)
- ARID1B: 6q25.2q25.3 microdeletion syndrome (ORPHA:251056, occasional)
- SEMA5A: Monosomy 5p syndrome (ORPHA:281, occasional)
- VAMP7: 46,XY partial gonadal dysgenesis (ORPHA:251510, very rare)
- DLL3: Autosomal recessive spondylocostal dysostosis (ORPHA:2311, occasional)
- DISP1: Microform holoprosencephaly (ORPHA:280200, occasional)
- FGFRL1: Wolf-Hirschhorn syndrome (OMIM:194190, frequent)
- GATA6 (GATA binding protein 6): Congenital diaphragmatic hernia (ORPHA:2140, frequent)
- FOXC1: Axenfeld-Rieger syndrome (ORPHA:782, frequent)
- DNAH5: Primary ciliary dyskinesia (ORPHA:244, occasional)
- DHX37: 46,XY partial gonadal dysgenesis (ORPHA:251510, very rare)
- EFEMP2: Autosomal recessive cutis laxa type 1 (ORPHA:90349, frequent)
- FUZ: Caudal regression syndrome (ORPHA:3027, frequent)
- FGF8: Microform holoprosencephaly (ORPHA:280200, occasional); Kallmann syndrome (ORPHA:478, occasional)
- FGF20: Renal agenesis, bilateral (ORPHA:1848, frequent)
- CEP290: Joubert syndrome with oculorenal defect (ORPHA:2318, occasional); Meckel syndrome (ORPHA:564, occasional)
- RPGR: Primary ciliary dyskinesia (ORPHA:244, occasional)
- DNAH1: Primary ciliary dyskinesia (ORPHA:244, occasional)
- CRIPTO: Microform holoprosencephaly (ORPHA:280200, occasional)
- SOX10: Kallmann syndrome (ORPHA:478, occasional)
- BRWD1: Primary ciliary dyskinesia (ORPHA:244, occasional)
- FOXJ1: Primary ciliary dyskinesia (ORPHA:244, occasional)
- MYLK: Megacystis-microcolon-intestinal hypoperistalsis syndrome (ORPHA:2241, occasional)
- HESX1: Kallmann syndrome (ORPHA:478, occasional); Septo-optic dysplasia spectrum (ORPHA:3157, occasional)
- HS6ST1: Kallmann syndrome (ORPHA:478, occasional)
- CEP104 (centrosomal protein 104): Isolated Joubert syndrome (ORPHA:475, occasional)
- PNPLA6: Laurence-Moon syndrome (ORPHA:2377, occasional)
- CPLX1 (complexin 1): Wolf-Hirschhorn syndrome (ORPHA:280, frequent); Wolf-Hirschhorn syndrome (OMIM:194190, frequent)
- BCOR: Microphthalmia, Lenz type (ORPHA:568, occasional)
- CFAP298: Primary ciliary dyskinesia (ORPHA:244, occasional)
- RIPPLY2: Autosomal recessive spondylocostal dysostosis (ORPHA:2311, occasional)
- SMC1A: Cornelia de Lange syndrome (ORPHA:199, occasional)
- RPGRIP1: Meckel syndrome (ORPHA:564, occasional)
- FLRT3: Kallmann syndrome (ORPHA:478, occasional)
- KCNQ1OT1: Isolated hemihyperplasia (ORPHA:2128, occasional)
- DNAAF4: Primary ciliary dyskinesia (ORPHA:244, occasional)
- PTPN11 (protein tyrosine phosphatase non-receptor type 11): Noonan syndrome with multiple lentigines (ORPHA:500, frequent); Noonan syndrome (ORPHA:648, very frequent)
- BRAF: Cardiofaciocutaneous syndrome (ORPHA:1340, very frequent); Noonan syndrome with multiple lentigines (ORPHA:500, frequent); Noonan syndrome (ORPHA:648, very frequent)
- FGF17: Kallmann syndrome (ORPHA:478, occasional)
- RIPK4: Bartsocas-Papas syndrome (ORPHA:1234, occasional)
- PROK2: Kallmann syndrome (ORPHA:478, occasional)
- DCC: Kallmann syndrome (ORPHA:478, occasional)
- ESCO2: Roberts syndrome (ORPHA:3103, frequent)
- CFAP300: Primary ciliary dyskinesia (ORPHA:244, occasional)
- GPC4: Simpson-Golabi-Behmel syndrome (ORPHA:373, frequent); Keipert syndrome (ORPHA:2662, frequent)
- PIEZO2: Marden-Walker syndrome (ORPHA:2461, occasional)
- DRC4: Primary ciliary dyskinesia (ORPHA:244, occasional)
- FBLN5: Autosomal recessive cutis laxa type 1 (ORPHA:90349, frequent)
- MAU2: Cornelia de Lange syndrome (ORPHA:199, occasional)
- NEK10: Primary ciliary dyskinesia (ORPHA:244, occasional)
- OFD1: Isolated Joubert syndrome (ORPHA:475, occasional); Primary ciliary dyskinesia (ORPHA:244, occasional)
- PRKACA: Ellis-Van Creveld syndrome (ORPHA:289, very frequent)
- KCNN3: Zimmermann-Laband syndrome (ORPHA:3473, occasional)
- EXT1: Trichorhinophalangeal syndrome type 2 (ORPHA:502, occasional)
- TMEM216: Joubert syndrome with oculorenal defect (ORPHA:2318, occasional); Meckel syndrome (ORPHA:564, occasional)
- RRAS: Noonan syndrome (ORPHA:648, very frequent)
- KRAS: Oculoectodermal syndrome (ORPHA:3339, frequent); Cardiofaciocutaneous syndrome (ORPHA:1340, very frequent); Noonan syndrome (ORPHA:648, very frequent)
- ANOS1: Kallmann syndrome (ORPHA:478, occasional)
- ACTG2: Familial visceral myopathy (ORPHA:2604, occasional); Megacystis-microcolon-intestinal hypoperistalsis syndrome (ORPHA:2241, occasional)
- LRRC56: Primary ciliary dyskinesia (ORPHA:244, occasional)
- PEX5: peroxisome biogenesis disorder 2A (Zellweger) (OMIM:214110)
- CFAP221: Primary ciliary dyskinesia (ORPHA:244, occasional)
- SPRY4: Kallmann syndrome (ORPHA:478, occasional)
- EVC: Ellis-Van Creveld syndrome (ORPHA:289, very frequent)
- LTBP2: Weill-Marchesani syndrome (ORPHA:3449, frequent)
- HIRA: 22q11.2 deletion syndrome (ORPHA:567, very frequent)
- ZNF423: Joubert syndrome with oculorenal defect (ORPHA:2318, occasional)
- FRAS1: Fraser syndrome (ORPHA:2052, occasional)
- ERGIC1: arthrogryposis multiplex congenita 2, neurogenic type (OMIM:208100)
- CCDC141 (coiled-coil domain containing 141): Kallmann syndrome (ORPHA:478, occasional)
- ATP6V1B2: Zimmermann-Laband syndrome (ORPHA:3473, occasional); DOORS syndrome (ORPHA:79500, occasional)
- GAS1 (growth arrest specific 1): Microform holoprosencephaly (ORPHA:280200, occasional)
- LUZP1: 1p36 deletion syndrome (ORPHA:1606, frequent)
- DNAI1: Primary ciliary dyskinesia (ORPHA:244, occasional)
- CCDC40: Primary ciliary dyskinesia (ORPHA:244, occasional)
- POLR1C: Treacher-Collins syndrome (ORPHA:861, occasional)
- AHI1: Joubert syndrome with ocular anomaly (ORPHA:220493, occasional); Isolated Joubert syndrome (ORPHA:475, occasional)
- TRIP13: Mosaic variegated aneuploidy syndrome (ORPHA:1052, occasional)
- VANGL1 (VANGL planar cell polarity protein 1): Caudal regression syndrome (ORPHA:3027, frequent)
- HDAC4: 2q37 microdeletion syndrome (ORPHA:1001, frequent)
- GATA4: 8p23.1 microdeletion syndrome (ORPHA:251071, frequent); 46,XY partial gonadal dysgenesis (ORPHA:251510, very rare)
- ADNP: Helsmoortel-Van der Aa syndrome (ORPHA:404448, occasional); ADNP-related multiple congenital anomalies - intellectual disability - autism spectrum disorder (OMIM:615873, occasional)
- AKT1: Proteus syndrome (ORPHA:744, occasional)
- MAFB: Duane retraction syndrome (ORPHA:233, occasional)
- RSPH3: Primary ciliary dyskinesia (ORPHA:244, occasional)
- MYH3: Autosomal recessive multiple pterygium syndrome (ORPHA:2990, occasional)
- SALL1: Townes-Brocks syndrome (ORPHA:857, occasional)
- STRA6: Matthew-Wood syndrome (ORPHA:2470, frequent)
- FOXC2: Lymphedema-distichiasis syndrome (ORPHA:33001, occasional)
- SPEF2: Primary ciliary dyskinesia (ORPHA:244, occasional)
- KIAA0753: Isolated Joubert syndrome (ORPHA:475, occasional)
- SKI: 1p36 deletion syndrome (ORPHA:1606, frequent)
- RAF1: Noonan syndrome with multiple lentigines (ORPHA:500, frequent); Noonan syndrome (ORPHA:648, very frequent)
- GNPTAB (N-acetylglucosamine-1-phosphate transferase subunits alpha and beta): Mucolipidosis type II (ORPHA:576, very frequent)
- DAW1: Primary ciliary dyskinesia (ORPHA:244, occasional)
- FGFR2 (fibroblast growth factor receptor 2): Apert syndrome (ORPHA:87, occasional); Saethre-Chotzen syndrome (OMIM:101400); Saethre-Chotzen syndrome (ORPHA:794, occasional)
- ZIC2: Microform holoprosencephaly (ORPHA:280200, occasional)
- LTBP1: Autosomal recessive cutis laxa type 1 (ORPHA:90349, frequent)
- POLR1B: Treacher-Collins syndrome (ORPHA:861, occasional)
- GJA1: Oculodentodigital dysplasia (ORPHA:2710, occasional); Erythrokeratodermia variabilis (ORPHA:317, occasional)
- HYLS1 (HYLS1 centriolar and ciliogenesis associated): Isolated Joubert syndrome (ORPHA:475, occasional); Hydrolethalus (ORPHA:2189, frequent)
- WNT9B: Renal agenesis, bilateral (ORPHA:1848, frequent)
- GLI2: Microform holoprosencephaly (ORPHA:280200, occasional)
- DYNC2H1: Short rib-polydactyly syndrome, Verma-Naumoff type (ORPHA:93271, frequent)
- BRD4: Cornelia de Lange syndrome (ORPHA:199, occasional)
- SMARCA2 (SWI/SNF related BAF chromatin remodeling complex subunit ATPase 2): Nicolaides-Baraitser syndrome (ORPHA:3051, occasional)
- LRP5 (LDL receptor related protein 5): Osteoporosis-pseudoglioma syndrome (ORPHA:2788, very rare)
- PDPN: 1p36 deletion syndrome (ORPHA:1606, frequent)
- OTX2: Septo-optic dysplasia spectrum (ORPHA:3157, occasional)
- GREB1L: Renal agenesis, bilateral (ORPHA:1848, frequent)
- FOXH1: Microform holoprosencephaly (ORPHA:280200, occasional)
- TBX1: 22q11.2 deletion syndrome (ORPHA:567, very frequent)
- PTCH1: Microform holoprosencephaly (ORPHA:280200, occasional)
- NFIX (nuclear factor I X): Marshall-Smith syndrome (ORPHA:561, occasional)
- LFNG: Autosomal recessive spondylocostal dysostosis (ORPHA:2311, occasional)
- NEK1: Orofaciodigital syndrome type 2 (ORPHA:2751, occasional)
- RECQL4: Baller-Gerold syndrome (OMIM:218600)
- PAX3: Waardenburg syndrome type 1 (ORPHA:894, occasional)
- TWIST1: Saethre-Chotzen syndrome (OMIM:101400); Saethre-Chotzen syndrome (ORPHA:794, occasional)
- MESP2: Autosomal recessive spondylocostal dysostosis (ORPHA:2311, occasional)
- RERE: 1p36 deletion syndrome (ORPHA:1606, frequent)
- SMARCB1: intellectual disability, autosomal dominant 15 (OMIM:614608)
- KLF13: chromosome 15q13.3 microdeletion syndrome (OMIM:612001, 3/19)
- CEP57: Mosaic variegated aneuploidy syndrome (ORPHA:1052, occasional)
- EXT2 (exostosin glycosyltransferase 2): Seizures-scoliosis-macrocephaly syndrome (ORPHA:466926, frequent)
- HOXD13: VACTERL/VATER association (ORPHA:887, frequent)
- CEP41: Joubert syndrome with ocular anomaly (ORPHA:220493, occasional); Isolated Joubert syndrome (ORPHA:475, occasional)
- TCTN2: Isolated Joubert syndrome (ORPHA:475, occasional); Meckel syndrome (ORPHA:564, occasional)
- ZIC3: VACTERL association, X-linked, with or without hydrocephalus (OMIM:314390)
- RB1: Monosomy 13q14 syndrome (ORPHA:1587, frequent)
- DRC2: Primary ciliary dyskinesia (ORPHA:244, occasional)
- SOX2: Septo-optic dysplasia spectrum (ORPHA:3157, occasional)
- FGFR1: Microform holoprosencephaly (ORPHA:280200, occasional); Kallmann syndrome (ORPHA:478, occasional); hypogonadotropic hypogonadism 2 with or without anosmia (OMIM:147950); 1 more
- RAB23: Carpenter syndrome (ORPHA:65759, frequent)
- ACTG1 (actin gamma 1): Baraitser-winter syndrome 2 (OMIM:614583, very rare)
- DACT1 (dishevelled binding antagonist of beta catenin 1): Townes-Brocks syndrome (ORPHA:857, occasional)
- ARMC9: Isolated Joubert syndrome (ORPHA:475, occasional)
- MMP23B: 1p36 deletion syndrome (ORPHA:1606, frequent)
- CHST3: CHST3-related skeletal dysplasia (ORPHA:263463, frequent)
- PITX2: Axenfeld-Rieger syndrome (ORPHA:782, frequent)
- CHRNG: Autosomal recessive multiple pterygium syndrome (ORPHA:2990, occasional)
- MEGF8: Carpenter syndrome (ORPHA:65759, frequent)
- IL17RD: Kallmann syndrome (ORPHA:478, occasional)
- JMJD1C (jumonji domain containing 1C): 22q11.2 deletion syndrome (ORPHA:567, very frequent)
- FGFR3: Saethre-Chotzen syndrome (ORPHA:794, occasional)
- WDR11: Kallmann syndrome (ORPHA:478, occasional)
- SEMA3E: CHARGE syndrome (ORPHA:138, frequent)
- BUB3: Mosaic variegated aneuploidy syndrome (ORPHA:1052, occasional)
- DNAL1: Primary ciliary dyskinesia (ORPHA:244, occasional)
- IFT80: Short rib-polydactyly syndrome, Verma-Naumoff type (ORPHA:93271, frequent)
- DNAAF1: Primary ciliary dyskinesia (ORPHA:244, occasional)
- MYH7: Ebstein malformation of the tricuspid valve (ORPHA:1880, very frequent)
- SMC3: Cornelia de Lange syndrome (ORPHA:199, occasional)
- ODAD1: Primary ciliary dyskinesia (ORPHA:244, occasional)
- WT1: 46,XY partial gonadal dysgenesis (ORPHA:251510, very rare)

Genes in whose patients this phenotype was looked for and not seen (1):
- CLCN6 (Cl-/H+ antiporter 6): neuronal ceroid lipofuscinosis 15 (OMIM:619173, 0/3)

Phenotype: Abnormal cardiovascular system morphology
Any structural anomaly of the heart and blood vessels.
Identifier: HP:0030680
Synonyms: Abnormality of cardiovascular system morphology; Cardiovascular malformations
Parent terms: is a Abnormality of the cardiovascular system
Child terms with annotated genes: Abnormal heart morphology (1666); Abnormal fetal cardiovascular morphology (57); Cardiovascular calcification (43); Abnormal vascular morphology (1221)
